Organism: Caenorhabditis elegans
Source: Alliance of Genome Resources curated wild-type expression

Genes expressed here (2):
- ceh-2 (Homeobox protein ceh-2): (Nematoda Life Stage, in situ reporter) PMID:12810585; (Nematoda Life Stage, immunohistochemistry) PMID:12810585
- dbl-1 (Protein dbl-1): (Nematoda Life Stage, in situ reporter) PMID:9847238

Structure: pm2R
Pharyngeal muscle cell
Identifier: WBbt:0004329
Parent terms: is a pm2 precursor
